GO term: protein monoubiquitination
Species: Caenorhabditis elegans
Database: Gene Ontology annotations
Description: Addition of a single ubiquitin group to a protein.
Identifier: GO:0006513
Synonyms: protein monoubiquitinylation; protein monoubiquitylation
Parent terms: is a protein ubiquitination
Aspect: biological process
Evidence codes: IBA biological aspect of ancestor

Genes annotated directly (1):
- Y71H2AM.3 (E3 ubiquitin-protein ligase E3D): involved in, IBA
